FLUPHENAZINE HYDROCHLORIDE
Homo sapiens, DGIdb

Targets (21):
- GMNN (geminin DNA replication inhibitor): DTC
- EHMT2 (euchromatic histone lysine methyltransferase 2): DTC
- CBX1 (chromobox 1): DTC
- KCNH2 (potassium voltage-gated channel subfamily H member 2): DTC
- UBE2N (ubiquitin conjugating enzyme E2 N): DTC
- RAD52 (RAD52 DNA repair protein): DTC
- DRD5 (dopamine receptor D5): inhibitor; GuideToPharmacology
- IDH1 (isocitrate dehydrogenase (NADP(+)) 1): DTC
- DRD1 (dopamine receptor D1): inhibitor; DTC, GuideToPharmacology, TEND, TdgClinicalTrial
- HRH1 (histamine receptor H1): inhibitor; GuideToPharmacology
- HTR7 (5-hydroxytryptamine receptor 7): inhibitor; GuideToPharmacology
- KDM4A (lysine demethylase 4A): DTC
- USP1 (ubiquitin specific peptidase 1): DTC
- CYP1A2 (cytochrome P450 family 1 subfamily A member 2): DTC, PharmGKB
- CYP2D6 (cytochrome P450 family 2 subfamily D member 6 (gene/pseudogene)): DTC, PharmGKB
- HTR2A (5-hydroxytryptamine receptor 2A): inhibitor; GuideToPharmacology
- HTR6 (5-hydroxytryptamine receptor 6): inhibitor; GuideToPharmacology
- ABCB1 (ATP binding cassette subfamily B member 1): PharmGKB
- HTR1B (5-hydroxytryptamine receptor 1B): TTD
- TP53 (tumor protein p53): DTC
- DRD2 (dopamine receptor D2): inhibitor; ChEMBL, GuideToPharmacology, TEND, TdgClinicalTrial
